microRNA set: Jmjd1c
Species: Mus musculus
Database: miEAA, NPInter mature

microRNAs (26):
- mmu-miR-468-3p
- mmu-miR-128-3p
- mmu-miR-450b-3p
- mmu-miR-449a-5p
- mmu-miR-802-5p
- mmu-miR-688
- mmu-miR-138-5p
- mmu-miR-101b-3p
- mmu-miR-6240
- mmu-miR-1896
- mmu-miR-29a-3p
- mmu-miR-449b
- mmu-miR-126a-5p
- mmu-miR-34b-3p
- mmu-miR-27b-3p
- mmu-miR-34c-3p
- mmu-miR-34a-5p
- mmu-miR-683
- mmu-miR-134-5p
- mmu-miR-6539
- mmu-miR-763
- mmu-miR-101a-3p
- mmu-miR-449c-5p
- mmu-miR-182-5p
- mmu-miR-96-5p
- mmu-miR-27a-3p
